Organism: Homo sapiens
Source: Enrichr library PhenGenI Association 2021
Set type: genes mapped to variants associated with a trait
Resource: https://www.ncbi.nlm.nih.gov/gap/phegeni

Genes (19):
- ACKR2 (atypical chemokine receptor 2)
- ANO10 (anoctamin 10)
- ATXN7L3B (ataxin 7 like 3B)
- BCAS3 (BCAS3 microtubule associated cell migration factor)
- EBF1 (EBF transcription factor 1)
- HNRNPA1P38 (heterogeneous nuclear ribonucleoprotein A1 pseudogene 38)
- IGSF11 (immunoglobulin superfamily member 11)
- KCNC2 (potassium voltage-gated channel subfamily C member 2)
- LPP (LIM domain containing preferred translocation partner in lipoma)
- MIR1302-7 (microRNA 1302-7)
- MIR4706 (microRNA 4706)
- POMGNT2 (protein O-linked mannose N-acetylglucosaminyltransferase 2 (beta 1,4-))
- PTMAP8 (prothymosin alpha pseudogene 8)
- RPL21P7 (ribosomal protein L21 pseudogene 7)
- RPL6P25 (ribosomal protein L6 pseudogene 25)
- SLC6A15 (solute carrier family 6 member 15)
- SNRK (SNF related kinase)
- SRL (sarcalumenin)
- TRABD2B (TraB domain containing 2B)

Gene set: Chemokine CCL11
